# increased paired-pulse ratio

Organism: Mus musculus
Source: Mouse Genome Informatics, Mammalian Phenotype annotations of single-gene genotypes

increase in the ratio of the amplitude of the second response to the first response in central synapses following activation twice in rapid succession

Genes whose perturbation gives this phenotype (2):
- Btbd9 (BTB domain containing 9): Btbd9<Gt(RRE078)Byg>/Btbd9<Gt(RRE078)Byg> PMID:22536397
- Rimbp2 (RIMS binding protein 2): Rimbp2<tm1.2Geno>/Rimbp2<tm1.2Geno> PMID:27671655

Identifier: MP:0014254
Synonyms: elevated PPR; increased paired pulse ratio
Parent terms: is a abnormal paired-pulse ratio
